# larval VUM interneuron

Organism: Drosophila melanogaster
Source: Alliance of Genome Resources curated wild-type expression

Ventral unpaired interneuron that is located ventrally in the embryonic/larval ventral nerve cord midline, ventral to the VUM motorneurons. It is a GABAergic neuron. There are three of these cells per segment.

Genes expressed here (12):
- cas (castor): (embryonic stage 13, immunohistochemistry) PMID:16631157; (embryonic stage 17, immunohistochemistry) PMID:16631157
- CG15236 (uncharacterized protein): (embryonic stage 13, RNA in situ) PMID:16631157; (embryonic stage 17, RNA in situ) PMID:16631157
- elav (embryonic lethal abnormal vision): (embryonic stage 13, immunohistochemistry) PMID:16631157; (embryonic stage 17, immunohistochemistry) PMID:16631157
- en (engrailed): (embryonic stage 17, immunohistochemistry) PMID:16631157; (embryonic stage 13, immunohistochemistry) PMID:16631157
- fkh (fork head): (embryonic stage 17, RNA in situ) PMID:16631157; (embryonic stage 13, RNA in situ) PMID:16631157
- Gad1 (Glutamic acid decarboxylase 1): (embryonic stage 17, RNA in situ) PMID:16631157
- HLH3B (Helix loop helix protein 3B): (embryonic stage 16, RNA in situ) PMID:23010511; (embryonic stage 17, RNA in situ) PMID:23010511
- lov (jim lovell): (embryonic stage 13, RNA in situ) PMID:16631157; (embryonic stage 17, RNA in situ) PMID:16631157
- per (period): (embryonic stage 17, in situ reporter) PMID:16631157
- sim (single-minded): (embryonic stage 13, immunohistochemistry) PMID:16631157; (embryonic stage 17, immunohistochemistry) PMID:16631157
- VGAT (Vesicular GABA Transporter): (embryonic stage 17, RNA in situ) PMID:16631157
- zld (zelda): (embryonic stage 16, RNA in situ) PMID:22537497; (embryonic stage 15, RNA in situ) PMID:22537497

Further genes annotated to more specific terms (7):
btl, l(1)sc, MsR1, MsR2, numb, sNPF, spdo

Identifier: FBbt:00110182
Synonyms: iVUM; ventral unpaired median interneuron; Vi
Parent terms: is a larval VUM neuron; is a larval interneuron; is a primary interneuron; is a larval GABAergic neuron
Child terms with annotated genes: VUM4 interneuron (5); VUM5 interneuron (3); VUM6 interneuron (5)
